PMC2592774__F1
Homo sapiens, Harmonizome dataset PFOCR Pathway Figure Associations 2024

TLR signalling pathways (Pathway Figure Optical Character Recognition, )

Study: PMC2592774
Link: https://pfocr.wikipathways.org/figures/PMC2592774__F1.html
Set type: pathway
Association: protein-pathway associations extracted from figures in published literature
Measurement: association by literature curation

Genes (11):
- IRAK1 (interleukin 1 receptor associated kinase 1)
- IRF3 (interferon regulatory factor 3)
- MAL (mal, T cell differentiation protein (MAL blood group))
- MT-CO2 (mitochondrially encoded cytochrome c oxidase II)
- MYD88 (MYD88 innate immune signal transduction adaptor)
- SYK (spleen associated tyrosine kinase)
- TBK1 (TANK binding kinase 1)
- TLR4 (toll like receptor 4)
- TNF (tumor necrosis factor)
- TRAF3 (TNF receptor associated factor 3)
- TRAF6 (TNF receptor associated factor 6)
